Organism: Homo sapiens
Source: ChEA3 tissue library, circulatory
Content: genes co-expressed with the factor in samples of this tissue

Co-expressed genes (300):
PRPF40A, CLPX, PBRM1, ARPP19, SMARCAD1, PHF6, SREK1IP1, FXR1, BAZ1B, CCDC112, CAMSAP2, TMOD3, ZDHHC2, RP11-382A20.3, KIF2A, NUDT21, GALNT1, REST, INTS8, KIF5B, USP25, ZBTB33, PPP4R3A, SP4, RBMX,
BNIP2, SBNO1, LRRC8C, RPS6KA3, CPSF2, ZGRF1, ZFP62, PPP1CC, EXOC5, PHF14, SENP2, CSDE1, CBX5, NUCKS1, SLC39A10, PKN2, BTBD7, AQR, ZNF146, INTS2, PMS1, CCDC43, RBM27, TCERG1, WBP4,
ZNF286A, TPR, PGM2L1, IPO7, ANKRD28, FNBP1L, CD2AP, QRSL1, NLGN1, MAT2B, POLR1F, ERCC4, AGPAT5, CDC42BPA, KRABD2, SINHCAF, FAM111A, PRKX, GABPB1, BCAP29, HELLS, ITPRID2, UBA2, ZDHHC13, SMARCA5,
NLK, ATF6, POLR2B, CDC27, DDX6, KPNB1, PDS5A, NRAS, GTF3C3, SNTB2, THOC1, EIF2A, CCDC25, SMC6, CCAR1, SMARCC1, BAZ1A, CSNK1G1, SMC3, TOPBP1, NCK1, TPP2, FUBP1, CAPZA2, CUL5,
SLC25A24, ZNF770, ZNF518B, TFAM, PLD1, ZMYM4, PCM1, TRAPPC13, ARL5B, MECOM, CEP57, WASHC4, USP48, GDI2, MYO5A, SWAP70, KRR1, FAM204A, DNAJC21, CSNK1A1, GAS2L3, VMA21, STAU2, VRK2, TCF12,
ZFP91, CLCN3, SRFBP1, CAV1, MTREX, SYNJ2BP, CD109, CEP78, OBI1, MYEF2, RFC1, HAUS2, EIF2S3B, LCORL, ITPR2, PLEKHF2, TOPORS, PRKAR2A, USPL1, ZNF227, KIAA1143, NAA15, ZFR, HAUS6, SKAP2,
PUS7, ASPM, ZNF33B, BCAT1, EIF3E, MTMR6, NEMF, SLC16A1, PPP2R3C, ATF2, KPNA4, RBM26, SET, YME1L1, ANKRD26, TDG, PPP4R3B, CLINT1, IGF2BP3, PUM1, IDE, MYO6, PHACTR2, MATR3, SNAP23,
BLOC1S5, PRKD3, PPP2R5E, SRPK1, GMEB1, GTF3C4, KCNAB1, DCLRE1A, LBR, DYNC1I2, KNL1, MGAT4A, MACO1, KLHL4, CENPE, ZDHHC21, VPS4B, RC3H2, TBK1, ABCE1, PHAX, SMC2, ZEB1, RALBP1, CCDC50,
PHTF1, ZC3H15, HNRNPK, SRGAP2B, MEX3C, HHIP, ADSS2, MORC3, SANBR, CCNJ, RANBP6, MAN1A2, BBX, SLU7, CNOT6, RPL7L1, WRN, CEP126, CUL3, HSPA4L, RGS5, TRIP11, NANP, FYTTD1, KIAA1586,
PKIA, MDM2, DPP8, SIKE1, MRPL30, LIMS1, MTMR12, BAG5, SPOP, NOX4, CBLL1, CEP295, LIG4, CWC22, PRKACB, ETAA1, ITSN2, GATC, PHEX, USP31, ARHGAP18, SUZ12, AFG2A, VEZT, SUDS3,
FRMD4B, CCNG1, HNRNPLL, NAA16, THOC2, CAV2, OTUD6B, PLEKHA8, DIMT1, ZNF845, IPO11, MBD2, CEP76, SYTL4, PPM1D, RAI14, MTF2, SNRNP48, LPCAT2, UHRF2, ZNF22, ST13, PYURF, CBX3, UBXN4,
LIN7C, TNPO1, G2E3, DPY19L4, GPBP1, USP1, TOP2B, VEZF1, EOGT, PNRC2, NBN, MRPL19, KIF14, ICE1, HNRNPC, DEK, ZNF184, NAA30, BTBD10, GABPA, DCAF16, SLC12A2, LRRC40, THAP12, MAPK8

Transcription factor: CDC5L (cell division cycle 5 like)
